# octanol dehydrogenase (NAD+) activity

Organism: Mus musculus
Source: Gene Ontology annotations
Aspect: molecular function
Evidence codes: ISO sequence orthology

Catalysis of the reaction: 1-octanol + NAD+ = 1-octanal + H+ + NADH.

Genes annotated directly (1):
- Adh1 (alcohol dehydrogenase 1 (class I)): enables, ISO

Identifier: GO:0004552
Parent terms: is a alcohol dehydrogenase (NAD+) activity
